# negative regulation of fatty acid metabolic process

Organism: Bos taurus
Source: Gene Ontology annotations
Aspect: biological process
Evidence codes: IEA electronic annotation

Any process that stops, prevents, or reduces the frequency, rate or extent of the chemical reactions and pathways involving fatty acids.

Genes annotated directly (1):
- NCOR1 (nuclear receptor corepressor 1): involved in, IEA

Further genes annotated to more specific terms (15):
- APPL2 (adaptor protein, phosphotyrosine interacting with PH domain and leucine zipper 2)
- ANGPTL4 (angiopoietin like 4)
- ETFBKMT (electron transfer flavoprotein subunit beta lysine methyltransferase)
- BRCA1 (BRCA1 DNA repair associated)
- ERLIN1 (ER lipid raft associated 1)
- ERLIN2 (ER lipid raft associated 2)
- ACADVL (acyl-CoA dehydrogenase very long chain)
- KIF12 (kinesin family member 12)
- PLIN5 (perilipin 5)
- GH1 (growth hormone 1)
- SIRT1 (sirtuin 1)
- UBR4 (ubiquitin protein ligase E3 component n-recognin 4)
- SIRT4 (sirtuin 4)
- AKT1 (AKT serine/threonine kinase 1)
- TRIB3 (tribbles pseudokinase 3)

Identifier: GO:0045922
Synonyms: down regulation of fatty acid metabolic process; down-regulation of fatty acid metabolic process; downregulation of fatty acid metabolic process; negative regulation of fatty acid metabolism
Parent terms: is a regulation of fatty acid metabolic process; is a negative regulation of lipid metabolic process; is a negative regulation of small molecule metabolic process
Regulates: negatively regulates fatty acid metabolic process
Child terms with annotated genes: negative regulation of fatty acid biosynthetic process (10); negative regulation of fatty acid oxidation (6)
